Organism: Rattus norvegicus
Source: Rat Genome Database disease ontology annotations
Evidence codes: IAGP association of genotype and phenotype; IDA direct assay; IEP expression pattern; IMP mutant phenotype; ISO sequence orthology; TAS traceable author statement

Genes annotated directly (247):
- Adrb2 (adrenoceptor beta 2): IDA PMID:11510954; ISO PMID:15699455; ISO from CTD PMID:19034036
- Ptgis: IEP PMID:16528409
- Capn10: ISO PMID:11018080
- Snapc4: ISO from ClinVar PMID:36965478
- Acsl1: ISO PMID:16788709
- Cavin1: ISO from ClinVar PMID:25741868
- Nr4a3: ISO from CTD PMID:17785466
- Vcam1: ISO PMID:11882338
- Adm: ISO from CTD PMID:33491863
- Bche: ISO PMID:17917325
- Lmna: ISO from ClinVar PMID:15919811
- Ppargc1a: IEP PMID:22658649; ISO PMID:23449621 | treatment, IEP PMID:26394137
- Xbp1: ISO PMID:15486293; ISO from CTD PMID:27325692 | treatment, IEP PMID:26394137
- Socs1: ISO PMID:15240880
- Esr2: ISO from CTD PMID:37691128
- Fas: treatment, IEP PMID:29522769
- Pold1: ISO from ClinVar PMID:25741868
- Cd163: ISO from CTD PMID:29035695 | exacerbates, ISO PMID:26554542
- Alms1: ISO from ClinVar PMID:11941370
- Gpx3: IEP PMID:24361363; ISO from CTD PMID:19270708
- Adrb3: ISO PMID:10582543; ISO PMID:17299491
- Esr1 (estrogen receptor 1): ISO from CTD PMID:37691128
- Tnfrsf11b: ISO PMID:15936463
- Tf: IEP PMID:17350134
- Pdx1: IEP PMID:16046294; ISO PMID:18288891
- Tcf7l2: ISO PMID:19509102
- Mc4r<m1Hubr>: IMP PMID:24400148
- G6pd: IEP PMID:23015612
- Cav1: ISO from ClinVar PMID:25741868
- Mrc1: ISO from CTD PMID:29035695
- Prdx3: IEP PMID:27523322
- Apoa2: ISO PMID:11246886
- Tlr4: ISO PMID:17426960; ISO PMID:19675137 | severity, ISO PMID:18633101
- Adra1b: ISO PMID:14581480 | susceptibility, ISO PMID:14581480
- Lpin1: ISO PMID:17563064
- Pon1: ISO PMID:11788650
- Fabp2: ISO PMID:14981227; ISO PMID:16311100; ISO PMID:7883976
- Mc4r: IEP PMID:35945320; IMP PMID:24400148; ISO from CTD PMID:18454146
- Acp1: ISO PMID:17353188
- Casp8: IEP PMID:29748970
- Ptk2b: ISO PMID:16039993
- Lipc: ISO from CTD PMID:15504970
- Metrnl (meteorin-like, glial cell differentiation regulator): ISO from CTD PMID:30213948
- Mettl14: ISO from CTD PMID:35226250
- Ppargc1b: ISO PMID:16896940 | treatment, IEP PMID:26394137
- Slc2a3: ISO PMID:11436180
- Ctf1: ISO from CTD PMID:21803294
- Ar: ISO PMID:16793958; ISO PMID:17332526; ISO from CTD PMID:21444647
- Cpb2: ISO PMID:11836301
- Ppara (peroxisome proliferator activated receptor alpha): ISO from CTD PMID:16168052; ISO PMID:19322024
- Trib3: ISO from CTD PMID:20461355
- Lepr<fa>: IAGP PMID:23154293
- Ikbkb: ISO from CTD PMID:29036520 | treatment, IEP PMID:19073766
- Gsta4: ISO PMID:20150287
- Shc1: ISO PMID:17986714
- Prkcz: ISO PMID:12882908
- Lepr: IAGP PMID:23154293; ISO PMID:18413223; ISO PMID:18632178; 1 more
- Sqstm1: ISO from CTD PMID:33933676
- Cst3: ISO PMID:19765773
- Stk11: IEP PMID:16352671
- Prkcd: IEP PMID:12217885; ISO PMID:15507533
- Pmch: IDA PMID:16002548
- Icam1: ISO PMID:11782876; ISO PMID:19394054
- Hspd1 (heat shock protein family D (Hsp60) member 1): IEP PMID:18948349
- Nppb: ISO PMID:17392814
- Si: IEP PMID:9878708
- Apln: IEP PMID:17594060
- Sod3: ISO PMID:15171689
- Gys1: susceptibility, ISO PMID:9267990
- Egfr: ISO from CTD PMID:22238402
- Sorbs1: susceptibility, ISO PMID:17351624
- Cpe: ISO from CTD PMID:15358678
- C1r: ISO PMID:17244723
- Rb1: ISO PMID:23315497
- Pik3r1: IDA PMID:10426374; ISO from CTD PMID:14714311; ISO PMID:16332940; 1 more
- Mfn2: treatment, IEP PMID:24715199
- Sirt1 (sirtuin 1): ISO from CTD PMID:20068143 | treatment, IDA PMID:19996381
- Mir155: ISO PMID:27711113; ISO PMID:29479888
- Plekhs1: IEP PMID:27523322
- Ahsg: ISO PMID:16567827; ISO PMID:17011519 | susceptibility, ISO PMID:17011519
- Igfbp3: ISO PMID:17237715
- Foxc2 (forkhead box C2): ISO PMID:12453913
- Prkar1a: ISO from CTD PMID:29367455
- Rela: IEP PMID:18073321; ISO PMID:18198644
- Pla2g1b: susceptibility, ISO PMID:12376327
- Prkd1 (protein kinase D1): ISO from ClinVar PMID:28492532 | susceptibility, ISO PMID:25173922
- Acacb (acetyl-CoA carboxylase beta): IDA PMID:16485039; ISO from CTD PMID:22658938 | treatment, IEP PMID:26394137
- Prkcb: IDA PMID:12665248
- Il6: IDA PMID:19328014; IEP PMID:21826222
- Apoc1 (apolipoprotein C1): ISO PMID:11723061
- Cyp2r1 (cytochrome P450, family 2, subfamily r, polypeptide 1): ISO PMID:34906413
- Foxo1: IEP PMID:16041833
- Casp1 (caspase 1): ISO from CTD PMID:22325453
- Scd: ISO from CTD PMID:21661758 | treatment, IEP PMID:26394137
- Ptpn1: IEP PMID:29929988; ISO from ClinVar; ISO from CTD PMID:10744717; 1 more
- Slc27a1: IDA PMID:17400720
- Gpr17: ISO from CTD PMID:34144038
- Srebf1_v2: IEP PMID:17241878
- Aldh2: treatment, IEP PMID:28688179
- Parl: IEP PMID:19859837
- Fasn: treatment, IEP PMID:26394137
- Gnas: ISO from CTD PMID:17062894
- Plin2: ISO PMID:17484887
- Mapk3: treatment, IDA PMID:23349861
- Arid1b: ISO from ClinVar
- Mir125a: ISO PMID:31988048
- Tfap2b: ISO PMID:16373417
- Tbc1d4: ISO from ClinVar
- Gpam: treatment, IEP PMID:26394137
- Dio2: ISO PMID:11872697
- Itgam: ISO from CTD PMID:29035695
- Tsc1: ISO PMID:15380067
- Coq2: IEP PMID:26296322
- Fis1: IEP PMID:24663492
- Igf2bp2: ISO from CTD PMID:35226250
- Igfbp6 (insulin-like growth factor binding protein 6): ISO PMID:15889232
- Sox6 (SRY-box transcription factor 6): ISO PMID:16148004
- C3: ISO from CTD PMID:18615583
- Hamp (hepcidin antimicrobial peptide): IEP PMID:17350134
- Fabp4: IEP PMID:17391165
- Klk1: ISO PMID:17272402
- Fanca (FA complementation group A): ISO PMID:22482891
- Cd36: IMP PMID:11175782; IMP PMID:25477422; ISO PMID:12923231; 2 more
- Sts: ISO from CTD PMID:24497646
- Gck: IEP PMID:19039094
- Insr: ISO from ClinVar PMID:10084586; ISO from ClinVar PMID:10933564; ISO from CTD PMID:10949030; 1 more | disease progression, IEP PMID:26300412 | treatment, IEP PMID:23538485
- Apoc3: susceptibility, ISO PMID:15734841 | treatment, IEP PMID:15007394
- Vdr: ISO PMID:25801026
- Rrad: ISO PMID:16537411
- Bscl2<m1Kyo>: IMP PMID:25934999
- Syn1: IEP PMID:29566703
- Slc27a4: ISO PMID:15168018
- Cblb: ISO PMID:17601987
- Ptgds: susceptibility, ISO PMID:15970590
- Ankrd26: ISO PMID:18162531
- Arg1: IEP PMID:20593143
- Ucp1: ISO PMID:16338218
- Ptprf: ISO PMID:11309481; ISO PMID:9218523
- Ucp3: ISO PMID:17571165; ISO PMID:17870627
- Ppp1r3a: ISO PMID:12118251; ISO from ClinVar PMID:25741868; ISO PMID:7581368
- Nos2: IEP PMID:22023455; ISO PMID:21846719
- Fgf19: ISO from CTD PMID:28673684
- Cntf: TAS PMID:16675997
- Socs3: ISO PMID:15240880 | susceptibility, ISO PMID:17295835
- Cd40: ISO from CTD PMID:29035695
- Klf14: ISO from CTD PMID:29632379
- Grk2: ISO PMID:15994203
- Gfpt1: ISO PMID:11118009
- Igfals: ISO from CTD PMID:17726072
- Nos3 (nitric oxide synthase 3): IEP PMID:18298918; ISO from CTD PMID:11457755 | treatment, IEP PMID:28946194
- Pyy: ISO PMID:17045646
- Pklr: ISO PMID:12958186 | treatment, IEP PMID:26394137
- Klk1c12: ISO PMID:17272402
- Gh1 (growth hormone 1): ISO from CTD PMID:21559284
- Adipoq: IEP PMID:16041833; ISO from CTD PMID:18931039 | treatment, IEP PMID:21872431; IEP PMID:23089228
- As3mt: ISO from CTD PMID:35226250
- Kcnj11: ISO from CTD PMID:9032110
- Tnfrsf1a: ISO PMID:11882518
- Fto: IEP PMID:35945320; ISO PMID:20075932; ISO PMID:21919686; 1 more
- Adipor2: treatment, IEP PMID:24797033; IEP PMID:30225267
- Ccl2: ISO PMID:22983634; ISO from CTD PMID:29035695 | susceptibility, ISO PMID:18762729
- Prkaa1: IDA PMID:22231922; ISO from CTD PMID:19934007
- Hmox1: ISO PMID:12941774; ISO from CTD PMID:18375438
- Nampt: ISO PMID:17582143
- Mlxipl: treatment, IEP PMID:26394137
- Neil1: ISO from CTD PMID:21285402
- Drd1: IEP PMID:15798088
- Srebf2: ISO from CTD PMID:20699619
- Serpina1: ISO PMID:16752182
- Thbd: ISO PMID:11453033
- Inppl1: IMP PMID:12453826; IMP PMID:17327370
- Alox15: ISO PMID:19787041
- F7: severity, ISO PMID:9187410
- Tnf: IDA PMID:14764603; ISO from CTD PMID:16493877 | treatment, IEP PMID:25016878; IMP PMID:9832430
- Nus1: ISO from CTD PMID:33812996
- Kcnmb1: IEP PMID:21425425
- Atm: IEP PMID:18534819 | treatment, ISO PMID:23171036
- Ahr: ISO from CTD PMID:25734695
- Irs2: ISO PMID:15811564; ISO from CTD PMID:25808216
- Nr1h4: susceptibility, ISO PMID:16557297
- Hmga1: ISO from CTD PMID:23512162
- Hnf1a: ISO PMID:15094374
- Retn: ISO from CTD PMID:16493877; ISO PMID:18789551
- Ins1: ISO from CTD PMID:19586609
- Selenop: ISO from CTD PMID:14714311
- Zc3h10 (zinc finger CCCH type containing 10): ISO from CTD PMID:31775033
- Nr4a1: ISO from CTD PMID:17785466
- Il7: ISO from CTD PMID:20376352
- Prl: ISO PMID:3888755
- Dgat2: treatment, IEP PMID:26394137
- Pparg: ISO PMID:12118251; ISO from CTD PMID:16168052
- Il6r: ISO PMID:14962155
- Foxa2: ISO from ClinVar PMID:25741868
- Bad: IDA PMID:21385329
- Igfbp2: ISO PMID:17259371; ISO from CTD PMID:22537059
- Serpinf1: ISO PMID:19073347; ISO PMID:22714715 | treatment, IDA PMID:24288442
- Asxl2 (ASXL transcriptional regulator 2): ISO from ClinVar PMID:27693232
- Ppard: ISO PMID:14676330; ISO PMID:19818749
- Klf11: ISO PMID:18505768
- Cnr1: IMP PMID:19553924
- Lpl: ISO PMID:18952837
- Htr2a: ISO PMID:17062970
- Atp1a2: ISO PMID:14576983
- Casp3: treatment, IEP PMID:29748970
- Plac8: IEP PMID:26296322
- Prkcq: IEP PMID:10923637; IEP PMID:9000691
- Agtr2: IEP PMID:22357959
- Cat (catalase): ISO PMID:19188683
- Pltp: ISO from CTD PMID:12754275
- Lep<m1Kyo>: IMP PMID:23800849
- Prkaa2: ISO from CTD PMID:19934007 | susceptibility, ISO PMID:16567511
- Ucp2: ISO PMID:17870627
- Cers1: ameliorates, ISO PMID:30605666
- Il18: ISO PMID:16732281 | treatment, ISO PMID:23257837
- Gnb3: ISO PMID:12624279
- Hsd11b1: ISO from CTD PMID:21786805
- Sirt4: IEP PMID:20651844
- Sod2: ISO from CTD PMID:22829583
- Serpine1: IEP PMID:19776253 | treatment, IDA PMID:26188590
- Igfbp7: ISO PMID:16873698; ISO PMID:31397492
- Ins2: ISO from CTD PMID:11522680; ISO PMID:3322910
- Srebf1: IEP PMID:17241878; ISO from CTD PMID:22658938 | susceptibility, ISO PMID:18692268 | treatment, IEP PMID:26394137
- Mif: ISO PMID:12552367
- Alpl: ISO from ClinVar PMID:10332035
- Pten: IDA PMID:18385463; ISO from CTD PMID:18303120; ISO PMID:24367090
- Enpp1: ISO from ClinVar PMID:10480624; ISO PMID:10480624
- Fxn: ISO PMID:10969848
- Nfe2l2: ISO PMID:32102936; ISO from CTD PMID:33933676
- Lep: IEP PMID:19296906; IMP PMID:23800849; ISO from CTD PMID:10753628; 1 more
- Ace: ISO from GAD PMID:15118671
- Mlycd: treatment, IEP PMID:26394137
- Irs1: ISO from ClinVar; ISO from CTD PMID:19734900; ISO PMID:7623569
- Adora1: ISO PMID:11703426 | treatment, IDA PMID:15220221
- Vwf: ISO PMID:15939060; ISO PMID:16631442
- Rbp4: ameliorates, IEP PMID:21365528 | disease progression, ISO PMID:29747616
- Ech1 (enoyl-CoA hydratase 1): treatment, ISO PMID:31961704
- Bdkrb1 (bradykinin receptor B1): IEP PMID:17988733; IMP PMID:17618300
- Acaca: IDA PMID:16485039 | treatment, IEP PMID:26394137
- Il1b: ISO PMID:16865359 | treatment, IEP PMID:29522769
- Cd68: ISO from CTD PMID:29035695
- Slc2a4: ISO from CTD PMID:11947963; ISO PMID:18778861
- Adipor1: resistance, ISO PMID:17285539
- Bscl2: IMP PMID:25934999
- Prmt7: ISO from ClinVar PMID:25741868
- Nlrp3: ISO from CTD PMID:35226250
- Fancc: ISO PMID:22482891
- Fabp3: severity, ISO PMID:16249436

Shown not to apply (4):
- Lta (lymphotoxin alpha): no association, ISO PMID:9245742
- Akt2 (AKT serine/threonine kinase 2): no association, ISO PMID:17327441
- Adrb3 : no association, ISO PMID:10421225
- Fabp2 : no association, ISO PMID:17211557

Further genes annotated to more specific terms (98):
- Ghrl (ghrelin and obestatin prepropeptide)
- Gstm1 (glutathione S-transferase mu 1)
- Apob (apolipoprotein B)
- Ddr1 (discoidin domain receptor tyrosine kinase 1)
- Scg3 (secretogranin III)
- Tgfb1 (transforming growth factor, beta 1)
- Hgf (hepatocyte growth factor)
- Pla2g6 (phospholipase A2 group VI)
- Idh2 (isocitrate dehydrogenase (NADP(+)) 2)
- Bglap (bone gamma-carboxyglutamate protein)
- Acsm3 (acyl-CoA synthetase medium-chain family member 3)
- Cfb (complement factor B)
- Kl (Klotho)
- G6pc1 (glucose-6-phosphatase catalytic subunit 1)
- Ldlr (low density lipoprotein receptor)
- Ptgs2 (prostaglandin-endoperoxide synthase 2)
- Vegfa (vascular endothelial growth factor A)
- Pcsk9 (proprotein convertase subtilisin/kexin type 9)
- Cyp11b2 (cytochrome P450, family 11, subfamily b, polypeptide 2)
- Fadd (Fas associated via death domain)
- Cfb<em1Tja>
- Sim1 (SIM bHLH transcription factor 1)
- Lbp (lipopolysaccharide binding protein)
- Lipe (lipase E, hormone sensitive type)
- Agt (angiotensinogen)
- Soat2 (sterol O-acyltransferase 2)
- Dgat1 (diacylglycerol O-acyltransferase 1)
- Agtr1a (angiotensin II receptor, type 1a)
- Hdac3 (histone deacetylase 3)
- Apoa5 (apolipoprotein A5)
- F3 (coagulation factor III, tissue factor)
- Cck (cholecystokinin)
- Shbg (sex hormone binding globulin)
- Hmgcr (3-hydroxy-3-methylglutaryl-CoA reductase)
- Lrp6 (LDL receptor related protein 6)
- Ggt1 (gamma-glutamyltransferase 1)
- Slc2a1 (solute carrier family 2 member 1)
- Cyba (cytochrome b-245 alpha chain)
- Reg1a (regenerating family member 1 alpha)
- Mir122 (microRNA 122)
- Pck1 (phosphoenolpyruvate carboxykinase 1)
- Gch1 (GTP cyclohydrolase 1)
- Cyp11b3 (cytochrome P450, family 11, subfamily b, polypeptide 3)
- Fgf21 (fibroblast growth factor 21)
- Dyrk1b (dual specificity tyrosine phosphorylation regulated kinase 1B)
- Sirt3 (sirtuin 3)
- Apoa1 (apolipoprotein A1)
- Ccl5 (C-C motif chemokine ligand 5)
- Atp12a (ATPase H+/K+ transporting non-gastric alpha2 subunit)
- Gucy2c (guanylate cyclase 2C)
- Cd40lg (CD40 ligand)
- Ciita (class II, major histocompatibility complex, transactivator)
- Ephx2 (epoxide hydrolase 2)
- Bax (BCL2 associated X, apoptosis regulator)
- Gcg (glucagon)
- Selp (selectin P)
- Crp (C-reactive protein)
- Nox1 (NADPH oxidase 1)
- Igf2 (insulin-like growth factor 2)
- Aldoa (aldolase, fructose-bisphosphate A)
- Gsn (gelsolin)
- Cela2a (chymotrypsin like elastase 2A)
- Prkci (protein kinase C, iota)
- Htr2c (5-hydroxytryptamine receptor 2C)
- Acat2 (acetyl-CoA acetyltransferase 2)
- Akp3 (alkaline phosphatase 3, intestine, not Mn requiring)
- Hp (haptoglobin)
- Chek2 (checkpoint kinase 2)
- Serpina12 (serpin family A member 12)
- Lta4h (leukotriene A4 hydrolase)
- Mtmr9 (myotubularin related protein 9)
- Abca1 (ATP binding cassette subfamily A member 1)
- Acadvl (acyl-CoA dehydrogenase, very long chain)
- Nnmt (nicotinamide N-methyltransferase)
- Lipg (lipase G, endothelial type)
- Pla2g7 (phospholipase A2 group VII)
- Pde9a (phosphodiesterase 9A)
- Cyp7a1 (cytochrome P450 family 7 subfamily A member 1)
- Pla2g4a (phospholipase A2 group 4A)
- Apom (apolipoprotein M)
- Nr1h3 (nuclear receptor subfamily 1, group H, member 3)
- Nr1i2 (nuclear receptor subfamily 1, group I, member 2)
- Itgav (integrin subunit alpha V)
- Gckr (glucokinase regulator)
- Hbb-b1 (hemoglobin, beta adult major chain)
- Hnf4a (hepatocyte nuclear factor 4, alpha)
- Slc2a9 (solute carrier family 2 member 9)
- Tlr2 (toll-like receptor 2)
- Bdnf (brain-derived neurotrophic factor)
- Mttp (microsomal triglyceride transfer protein)
- Nr1i3 (nuclear receptor subfamily 1, group I, member 3)
- Bcl2 (BCL2, apoptosis regulator)
- Tp53inp1 (tumor protein p53 inducible nuclear protein 1)
- Map2k2 (mitogen activated protein kinase kinase 2)
- Plat (plasminogen activator, tissue type)
- Atp2a2 (ATPase sarcoplasmic/endoplasmic reticulum Ca2+ transporting 2)
- Lrpap1 (LDL receptor related protein associated protein 1)
- Ngf (nerve growth factor)

Disease: Insulin Resistance
Diminished effectiveness of INSULIN in lowering blood sugar levels: requiring the use of 200 units or more of insulin per day to prevent HYPERGLYCEMIA or KETOSIS.
Identifier: DOID:9007692
Synonyms: Insulin Sensitivity
Parent terms: is a hyperinsulinism
Child terms with annotated genes: Insulin-Resistant Diabetes Mellitus, with Acanthosis Nigricans (2); Metabolic Syndrome (170)
